Gene set: Western equine encephalitis virus E2 protein
Species: Homo sapiens
Database: Enrichr library Virus-Host PPI P-HIPSTer 2020
Set type: human proteins that interact, or are predicted to interact, with a virus or viral protein
Resource: http://phipster.org/

Genes (15):
VHL GRB2 SRC YWHAE YWHAZ YWHAB YWHAH BRCA1 SFN FN1 ARRB2 YWHAQ YWHAG STAT1 STAT3
